ADA2 (adenosine deaminase 2)
Homo sapiens, TFLink, small- and large-scale evidence

Targets (824):
AAK1, AAR2, ABCB9, ABHD13, ABRAXAS1, ACAD11, ACBD6, ACOT13, ACP2, ACSF3, ADAP1, ADAP2, ADAT2, ADGRA2, ADPRHL1, AFG2B, AGK, AGO3, AIFM2, AKR1B1, ALG10, ALG10B, ALG3, ALKBH3, AMDHD1,
AMDHD2, AMOTL1, ANAPC5, ANAPC7, ANKRD40, ANTKMT, ANXA2, ANXA4, AP1G1, AP3S2, AP4M1, AP5Z1, APBA3, APEX1, AQR, ARHGAP1, ARL6IP4, ARMC7, ARMH3, ARPC5L, ASPNAT, ATG5, ATL2, ATP13A4, ATP5PF,
ATP6V1G2, ATP6V1G2-DDX39B, ATPAF1, ATR, AURKAIP1, B4GALT7, BANF1, BANP, BASP1, BAZ2A, BBS1, BBS10, BCAT2, BCL11A, BCL6, BCL9, BCL9L, BLOC1S6, BMS1, BORCS8, BRD2, BRF2, BRI3, BRWD3, C11orf68,
C12orf76, C16orf46, C17orf75, C18orf21, C21orf91, C2CD2L, C3orf38, C8orf33, C8orf44, CABLES2, CACNA1A, CACNG2, CACNG8, CAPNS1, CASKIN2, CCAR2, CCDC106, CCDC159, CCDC38, CCDC57, CCDC97, CCKBR, CCNC, CCT4, CDC123,
CDC16, CDK5RAP1, CDK5RAP3, CEACAM19, CEBPA, CELF4, CELF5, CENPP, CFAP276, CFAP298, CFAP298-TCP10L, CGGBP1, CHAF1A, CHCHD2, CHD2, CLK3, CLOCK, CNBD2, COA5, COA6, COG4, COMMD1, COMMD2, COPS2, COPS4,
COPS7B, COQ3, COQ4, COX16, CPLX2, CPSF1, CPVL, CSNK1D, CSNK1E, CSTF2T, CSTPP1, CTDSP2, CTNNA1, CUEDC2, CUL4A, CWC27, CXXC4, CYP2A7, CYREN, CYSRT1, DBN1, DCP1A, DCTN1, DDIT4, DDX1,
DDX21, DDX39B, DDX55, DHX33, DLGAP4, DMAP1, DNAJB12, DNAJC2, DNAJC24, DNAJC25, DNAJC25-GNG10, DNAJC7, DPAGT1, DPH7, DPP9, DPY19L3, DPY19L4, DPYSL2, DRAP1, DRG2, DSTYK, DTD1, DTWD1, DUS1L, E2F3,
ECE2, ECHDC1, EDC4, EEF1A1, EEF1AKMT4, EEF1AKMT4-ECE2, EEF1D, EEF2, EEFSEC, EFCAB7, EIF1AD, EIF2B1, EIF2B5, EIF2D, EIF3D, EIF3F, EIF4A2, EIF4E2, EIF4G1, EIF4G3, EIF5B, ELAPOR1, ELMOD1, ELOA, EMC4,
EME2, EMG1, ENPP3, ERCC6L2, ERI1, ERP44, EVX2, EXD2, EXD3, EXOSC3, EXOSC4, FAM120A, FAM120AOS, FAM168A, FAM220A, FAM227B, FAM228B, FAM241A, FANCC, FANCM, FBXL14, FBXO22, FBXW2, FBXW8, FEM1B,
FGF7, FGFBP3, FKBP10, FKBP3, FLI1, FOSL2, FOXI1, FOXN3, FOXS1, FRA10AC1, FZD1, FZD2, G0S2, GABPA, GALK2, GALNT16, GAP43, GATA3, GATM, GBA1, GEMIN7, GET4, GFM1, GFM2, GGN,
GIN1, GLIPR1, GOLGA3, GOLM2, GPBP1L1, GRAMD1B, GRB2, GRPEL2, GSK3A, GSTCD, GTF2H2C, GTF2H3, GTF2H4, GTF3C3, GTF3C5, GTPBP3, GUCD1, H2BC4, HASPIN, HDAC8, HELQ, HEMK1, HERC3, HIRA, HMGA2,
HMGB1, HMGXB3, HNRNPF, HOXC8, HSP90AA1, HSPB9, HUS1, HYCC2, IFT56, IFTAP, IGHMBP2, INO80B, INO80B-WBP1, INPP4B, INTS12, INTS14, INTS5, INVS, IPO4, IPPK, ISM1, ISY1, ITGAE, ITGB3BP, JMJD4,
JRK, KAT2A, KBTBD4, KCNJ5, KCTD10, KCTD5, KIAA0586, KIAA0825, KIF22, KLHDC9, KLHL20, KLK10, KMT2A, KMT2B, KMT5B, KNSTRN, KRR1, LAMP1, LAS1L, LDB2, LETM1, LIAS, LIG4, LMAN2, LMOD1,
LOXL1, LRRC32, LRRC49, LRRC58, LSG1, LSM5, LTN1, LZIC, MAD2L2, MAF1, MAGI1, MAIP1, MAML2, MAN1A2, MAN2C1, MAP3K10, MAP3K8, MARK4, MBTPS2, MCAT, MCEE, MCM3AP, MCM4, MCM7, MCOLN1,
MDGA1, MDH1, MECOM, MED18, MED22, MED23, MEF2B, MEIS2, METTL15, METTL9, MFAP2, MFSD11, MFSD12, MINPP1, MITD1, MKNK2, MKRN1, MKRN2, MKRN3, MLEC, MNAT1, MNX1, MPHOSPH10, MPLKIP, MRPL1,
MRPL13, MRPL16, MRPL18, MRPL21, MRPL3, MRPL30, MRPL39, MRPL40, MRPL44, MRPL48, MRPL51, MRPL54, MRPL58, MRPS18C, MRPS22, MRPS31, MRPS34, MSL1, MST1, MTBP, MTERF4, MTG1, MTHFD2L, MTIF2, MTMR4,
MTMR9, MTOR, MTR, MTRF1, MYBL1, NAA20, NAV3, NCAPD2, NCOA2, NDOR1, NDUFA11, NDUFA12, NDUFAF1, NDUFB3, NDUFC2, NDUFC2-KCTD14, NDUFS3, NDUFS7, NELFA, NELFB, NEU3, NFAT5, NFIA, NFKBIL1, NFYB,
NICOL1, NIF3L1, NIPBL, NKAP, NKAPD1, NME1, NME2, NMNAT1, NOL12, NOL8, NOP16, NOP2, NOSIP, NOXA1, NPAS3, NPLOC4, NR1H2, NR1H3, NR2F1, NR2F2, NREP, NRN1, NSA2, NSFL1C, NSL1,
NSUN4, NUDCD3, NUDT5, NUF2, NUMBL, NUP107, NUP153, NUP54, NXN, NXT2, OGFOD2, OPA1, OSGEP, OTUD7B, P3H4, PAAT, PATJ, PAXBP1, PCED1A, PCID2, PCLAF, PCYT1A, PDCD2, PDCD6, PDCD6IP,
PDE6D, PDGFB, PDXK, PEMT, PER1, PEX13, PEX3, PFKM, PGAM5, PGK1, PHB2, PHF20, PHF21A, PHKA2, PIGC, PIGL, PIGQ, PIH1D2, PLEKHA1, PLEKHG3, PLEKHM3, PLPP6, POC1B, POLR1B, POLR1C,
POLR3B, PPID, PPIL3, PPIL6, PPIP5K2, PPP1R11, PPP1R9B, PPP2R2A, PPP2R3C, PRDM6, PRORP, PROX1, PRPF18, PRRG2, PRSS27, PSCA, PSMC2, PSMD11, PSMF1, PSMG3, PSTK, PTK2B, PTPN21, PUM1, PUS10,
PXK, PYURF, RAB18, RAP2C, RBBP5, RBBP9, RBM28, RBM3, RESF1, REXO4, RFC4, RFX3, RFXANK, RGS5, RNF123, RNF185, RNF220, RNF6, RNFT2, RNPS1, RPL11, RPL13, RPL18, RPL27, RPL27A,
RPL29, RPL3, RPL31, RPL32, RPL35, RPL36, RPL37, RPL38, RPL5, RPL7, RPL7A, RPL8, RPL9, RPS10, RPS10-NUDT3, RPS14, RPS18, RPS2, RPS20, RPS24, RPS3, RPS3A, RPS4X, RPS7, RPS8,
RRP15, RSBN1, RSPH3, RSPO2, RTEL1, RTTN, RUVBL1, SAR1B, SBDS, SBK1, SCAND3, SCN1B, SCRIB, SCRT1, SDHAF3, SEC11A, SEC13, SEC22B, SELENOH, SEMA3A, SENP1, SF3A3, SF3B3, SF3B6, SH2B1,
SH2D2A, SHARPIN, SHOX2, SIRAL2, SLC12A5, SLC20A2, SLC24A1, SLC27A5, SLC33A1, SLC35A3, SLC35B1, SLC35H1, SLC39A13, SLC39A3, SLC44A1, SLC4A11, SLC4A1AP, SLCO4A1, SLF1, SLX9, SMG7, SMG8, SMIM19, SMIM20, SMPD2,
SNAP47, SNRNP27, SNRPB, SNRPD1, SNRPD3, SNX16, SOX5, SPAG8, SPDL1, SPHK2, SPRED3, SPRING, SREK1IP1, SRSF2, SSBP1, SSBP2, ST6GALNAC6, STARD10, STARD3, STIM2, STK3, STMN3, STMP1, STOML2, STX16,
STX16-NPEPL1, STX18, STX6, SUGCT, SUGT1, SUPT7L, SYNPO, TACC3, TACO1, TAF12, TARS2, TATDN3, TBC1D13, TBC1D19, TCP1, TDP1, TDP2, TECPR1, TEDC1, TEFM, TENM2, TES, TESC, TEX38, TGFB3,
TGS1, THAP10, THEM4, THUMPD1, TIGD1, TIGD5, TIGD6, TIMM29, TIMM9, TMA16, TMEM101, TMEM128, TMEM129, TMEM132A, TMEM203, TMEM222, TMEM242, TMEM41A, TMEM68, TMEM69, TNPO1, TNPO3, TNRC18, TOP3B, TOR1AIP1,
TOR1B, TRABD, TRDMT1, TRIM35, TRIP4, TRMU, TRUB2, TSC22D4, TSEN15, TSEN54, TSLIG3B, TSPAN10, TSSC4, TTC23L, TTC4, TUBGCP3, TUBGCP4, TUFM, TUT1, TUT7, TVP23B, TXN2, TXNDC9, TYR, TYW5,
UBA5, UBE2I, UBE3B, UBE3C, UBIAD1, UNC50, UQCC1, UQCC6, USP30, USPL1, UTP3, VARS2, VCPIP1, VPS13B, VPS16, VPS25, VPS36, VPS45, VPS51, VPS52, VPS9D1, VTI1A, VWA8, WARS1, WDPCP,
WDR11, WDR24, WDR25, WDR31, WDR36, WDR83, WDR83OS, WNT2B, WRAP53, WSCD1, YBEY, YEATS2, YIPF2, YIPF3, YJU2, YWHAE, YY1, ZBTB11, ZBTB20, ZBTB45, ZC3HC1, ZCCHC2, ZDHHC6, ZER1, ZFHX3,
ZFHX4, ZFP62, ZMPSTE24, ZMYM3, ZNF165, ZNF195, ZNF205, ZNF276, ZNF302, ZNF384, ZNF391, ZNF396, ZNF408, ZNF410, ZNF461, ZNF462, ZNF490, ZNF517, ZNF549, ZNF561, ZNF564, ZNF569, ZNF570, ZNF579, ZNF580,
ZNF581, ZNF582, ZNF596, ZNF623, ZNF646, ZNF668, ZNF677, ZNF682, ZNF709, ZNF710, ZNF718, ZNF768, ZNF770, ZNF790, ZNF791, ZNF827, ZNF846, ZNF850, ZSCAN20, ZSCAN22, ZSCAN29, ZSCAN9, ZSWIM2, ZZZ3
